Gene list: regulation of bone resorption
Species: Homo sapiens
Database: Harmonizome dataset GO Biological Process Annotations 2015
Description: Any process that modulates the frequency, rate or extent of bone tissue loss (resorption). (Gene Ontology, GO_0045124)
Link: http://amigo.geneontology.org/amigo/term/GO:0045124
Set type: biological process

Genes (31):
- ADAM8 (ADAM metallopeptidase domain 8)
- ATP6AP1 (ATPase H+ transporting accessory protein 1)
- BGLAP (bone gamma-carboxyglutamate protein)
- CA2 (carbonic anhydrase 2)
- CALCA (calcitonin related polypeptide alpha)
- CARTPT (CART prepropeptide)
- CD38 (CD38 molecule)
- CSF1R (colony stimulating factor 1 receptor)
- CSK (C-terminal Src kinase)
- DCSTAMP (dendrocyte expressed seven transmembrane protein)
- FSHB (follicle stimulating hormone subunit beta)
- IAPP (islet amyloid polypeptide)
- IL20RA (interleukin 20 receptor subunit alpha)
- ITGB3 (integrin subunit beta 3)
- LRP6 (LDL receptor related protein 6)
- LTBP3 (latent transforming growth factor beta binding protein 3)
- MC4R (melanocortin 4 receptor)
- NF1 (neurofibromin 1)
- P2RX7 (purinergic receptor P2X 7)
- PDK4 (pyruvate dehydrogenase kinase 4)
- PPARGC1B (PPARG coactivator 1 beta)
- S1PR1 (sphingosine-1-phosphate receptor 1)
- SIGLEC15 (sialic acid binding Ig like lectin 15)
- SPP1 (secreted phosphoprotein 1)
- SRC (SRC proto-oncogene, non-receptor tyrosine kinase)
- SYK (spleen associated tyrosine kinase)
- TFRC (transferrin receptor)
- TMEM64 (transmembrane protein 64)
- TNFAIP3 (TNF alpha induced protein 3)
- TNFRSF11B (TNF receptor superfamily member 11b)
- TNFSF11 (TNF superfamily member 11)
